Male sexual dysfunction
Homo sapiens, DisGeNET, all sources

UMLS: C1112443
Class: Disease or Syndrome

Score 0.1 to 0.3 (11):
PRKN, PODXL, RTN2, SNCA, UCHL1, DNAJC6, PARK7, HTRA2, VPS13C, PINK1, LRRK2

Score below 0.1, mostly text-mined (1):
- ETV4 (ETS variant transcription factor 4)
